PTF1A (Homo sapiens): relations recorded in MSigDB transcription factor motif sets

PTF1A controls expression of ABI3BP; ACADVL; ACVR2A; AFF3; AGBL2; AMMECR1; ANK3; ANKRD17; APBA1; AR; ARF3; ARMC8; ARMCX3; ASIC3; ATP1B3; BAD; BBOX1; BCL2; BCL2L1; BPIFB3; BSCL2; CA7; CALD1; CAPG; CASK.
PTF1A controls expression of CCDC140; CCKBR; CCN4; CCNC; CD163; CD274; CD6; CDH13; CDK6; CELA1; CHD2; CITED1; CLVS1; CNTD1; COA3; COLCA1; COQ8B; CRHR1; CRK; CSNK1E; CSRP3; CTCF; CYP1B1-AS1; DCAKD; DDX17.
PTF1A controls expression of DHRS3; DICER1; DLG4; DMD; DNMT3A; DUSP22; DYNLL1; EED; EEF1A2; EIF4G1; EMP3; ERBB3; ETV6; EVA1B; FASTK; FBXO24; FBXO40; FBXW4; FCHSD2; FERMT2; FGF14; FHDC1; FOXO3; FOXP2; GABRA1.
PTF1A controls expression of GAPDH; GATA6; GNAT1; GNG3; GPC6; GPR162; GSPT1; H1-0; HCP5; HEATR9; HEBP2; HES7; HHIP; HMGB3; HOXA11; HOXB4; HOXB6; HOXD12; ICMT; ICMT-DT; IGFBP6; IL1RAPL1; IMPDH1; ITGA7; ITGB7.
PTF1A controls expression of ITPKC; ITSN2; KCNE5; KCNJ1; KCTD15; KDM3B; KIRREL2; KLF13; KLHL24; KMT2E; KRT14; KTN1; LIF; LIN28A; LINC01106; LPCAT3; LPL; LRCH4; LRRC49; LRRFIP1; LRRFIP2; LRRN2; LRRTM1; LRRTM4; MACROD2.
PTF1A controls expression of MAGED1; MAN2C1; MAP4; MARCKSL1; MATN1; MECOM; MED13; MSL2; MTMR4; MTTP; MUCL3; NCALD; NME3; NMT1; NOL4L; NPDC1; NPPA; NTRK1; NXPH3; OBSCN; PANK3; PAQR4; PAX3; PCDH17; PCDH7.
PTF1A controls expression of PCDHGC3; PDE10A; PHYHIP; PIAS2; PLXNC1; PMP22; PPARGC1A; PPP2R2A; PRSS3; PTBP2; PTPN2; PUM1; PURA; RASA1; RASSF2; RBSN; RELB; REPIN1; REST; RIF1; RIMS1; ROBO1; ROR1; RUSC1-AS1; SBF2.
PTF1A controls expression of SERBP1; SLC25A13; SLC25A14; SLC44A1; SLC6A14; SLC8A3; SLITRK1; SLITRK3; SLITRK5; SMAD6; SMARCA2; SMOC1; SNCAIP; SOX4; SRGAP2; ST18; STARD13; STAT5A; STC1; STOML2; SYT3; SYT7; TBCC; TBL1X; TBL1Y.
PTF1A controls expression of TCHP; TEAD1; TENT5A; TFAP2A; TFAP2D; TGFB3; THAP10; THRA; TMTC2; TNFRSF1A; TNIP2; TRAF4; TRAIP; TRERF1; TREX2; TSHZ2; TSPYL2; TWF1; UBTF; VAX1; VPS37B; WBP1L; WNK1; XPO1; XPR1.
PTF1A controls expression of YWHAE; ZBTB20; ZBTB7A; ZC3H11A; ZC3H18-AS1; ZFP36L1; ZIC1; ZIC3; ZNF143; ZNF521; ZNF711.
PTF1A has its expression controlled by AHR; ALX1; ATP12A; CUX1; FOXJ2; FOXL1; GATA1; MAX; MAZ; MYC; POU2F1; POU6F1; TBP; TEF; TFDP1; TRAF4; ZEB1.